lipoatrophic diabetes mellitus
Homo sapiens, Alliance of Genome Resources disease annotations

A type 2 diabetes mellitus that is characterized by severe insulin resistance and lipodystrophy.

Identifier: DOID:11712
Synonyms: FAMILIAL PARTIAL LIPODYSTROPHY 2; lipoatrophic diabetes
Parent terms: is a lipodystrophy; is a type 2 diabetes mellitus
Evidence codes: IAGP association of genotype and phenotype

Associated genes (1):
- LMNA (lamin A/C): implicated, IAGP PMID:12196663
